2-Amino-N-quinolin-8-yl-benzenesulfonamide
Homo sapiens, DSigDB

Evidence: PubChem bioassay activity

Targets (1):
- GAPDH (glyceraldehyde-3-phosphate dehydrogenase)
